Organism: Macaca mulatta
Source: Gene Ontology annotations
Aspect: biological process
Further genes annotated only to more specific terms: 346
Evidence codes: IEA electronic annotation; ISS sequence or structural similarity

Genes annotated directly (1):
- SOX9 (SRY-box transcription factor 9): involved in, IEA; ISS

Genes annotated directly: involved in, IEA (4):
CD22 IFNB1 ITCH NLRC3

GO term: negative regulation of immune system process
Any process that stops, prevents, or reduces the frequency, rate, or extent of an immune system process.
Identifier: GO:0002683
Synonyms: down regulation of immune system process; down-regulation of immune system process; downregulation of immune system process
Parent terms: is a regulation of immune system process; is a negative regulation of biological process
Regulates: negatively regulates immune system process
Child terms with annotated genes: negative regulation of antigen processing and presentation (4); negative regulation of leukocyte migration (29); negative regulation of leukocyte activation (117); negative regulation of immune effector process (81); negative regulation of toll-like receptor signaling pathway (20); negative regulation of toll-like receptor 2 signaling pathway (3); negative regulation of toll-like receptor 4 signaling pathway (9); negative regulation of toll-like receptor 5 signaling pathway (1); negative regulation of cytoplasmic pattern recognition receptor signaling pathway (57); negative regulation of immune response (133); negative regulation of antigen receptor-mediated signaling pathway (34); negative regulation of activation-induced cell death of T cells (2); negative regulation of hemopoiesis (57); negative regulation of Fc-gamma receptor signaling pathway involved in phagocytosis (1); negative regulation of T cell costimulation (1)
